# basophilic leukemia cell line

Organism: Homo sapiens
Source: Harmonizome dataset TISSUES Text-mining Tissue Protein Expression Evidence Scores
Set type: tissue
Association: protein-tissue associations from automated text-mining of biomedical literature
Measurement: association by text-mining

Genes (201):
RBL2, RBL1, FERRY3, ALOX5, RB1, TELO2, SYK, RIOK3, E2F5, LIN52, LIN37, E2F6, LIN54, E2F4, FCER1G, TRIM71, E2F3, KLRG1, LYN, C3AR1, KMT5B, KMT5C, TFDP1, TDH, TCF7L1,
CDKN2D, CTSG, MKNK2, HINFP, KCNB1, RNF43, MAP2K2, PIF1, GIT2, INPP5D, FCER1A, NPAT, TUBB2A, LIN9, SUPT20H, NME3, NME4, PLBD2, DOK1, TUBB, CPA3, GAGE1, HDC, LILRP1, SRC,
PTGDS, CERK, FPR3, RBBP4, CCNC, MDM4, SLC4A3, TSPAN1, BMF, SUCLG1, CCNG2, CPLX2, SIN3A, LILRA6, COL5A1, UNC13D, GAGE12I, COL11A2P1, PTAFR, PRMT5, XAF1, C5AR1, PRKCA, GIT1, CDKN2C,
GPR135, NIPSNAP3B, G6PC2, SUV39H1, CCNE2, DDX4, FAAH, ALOX15, CDKN1B, LTC4S, CA10, FABP5, KLRC1, STX3, KLRD1, NME2, TNFRSF21, PDGFD, PTGS2, H4C12, H4C11, H4C9, H4C8, H4C4, H4C5,
H4C2, H4C6, H4C15, H4C1, H4C3, H4C14, H4C13, H4C16, MLC1, CXCR1, CDK6, IMPA1, TP73, OR10A4, GNA15, GNA11, MYBL2, PLA2G1B, MOGS, SNAI2, STMN1, EP300, ADORA3, FN1, ACD,
DAPK1, PLCG2, BUB1B, SRGN, UGP2, CMA1, LAT, CDKN2B, KCNJ12, GFI1, DECR1, CLDN11, ELANE, WEE1, PRTN3, PCLAF, CCNE1, IDUA, GP6, MIR17, PTGS1, CALM3, CALM2, CALM1, IL32,
SLC1A5, LCP2, ARRB2, CDKN1A, POU5F1B, PTPN3, TAC1, LOX, HMGA1, TYROBP, GRK2, EVPL, AZU1, MYH9, ORAI1, SNAP23, MDM2, KCNJ2, SOS1, RASA1, ARRB1, TLR8, KIT, NSF, TLR1,
P2RY14, IL13, ZHX2, DYRK1A, SOCS2, FPR2, CIITA, POU5F1, FHIT, GSS, TPH1, KITLG, KLRA1P, GPC3, GRB2, HDAC2, AKT2, IL5, FYN, CD247, CDK2, TACR1, MADCAM1, TP53, MMP10,
MBTPS1
